# epithelial cilium movement involved in extracellular fluid movement

Organism: Xenopus laevis
Source: Gene Ontology annotations
Aspect: biological process
Evidence codes: IMP mutant phenotype; ISS sequence or structural similarity

The directed, self-propelled movement of cilia of epithelial cells. Depending on the type of cell, there may be one or many cilia per cell. This movement is usually coordinated between many epithelial cells, and serves to move extracellular fluid.

Genes annotated directly (2):
- cfap43.L (cilia and flagella associated protein 43 L homeolog): acts upstream of or within, IMP PMID:31884020
- dnaaf11.L (dynein axonemal assembly factor 11 L homeolog): acts upstream of or within, ISS

Identifier: GO:0003351
Parent terms: is a cilium movement; is a extracellular transport; is a microtubule-based transport
Child terms with annotated genes: epithelial cilium movement involved in determination of left/right asymmetry (1); cerebrospinal fluid circulation (1)
